# rno-miR-336-3p

Organism: Rattus norvegicus
Source: miRDB v6.0
Method: targets predicted by MirTarget, scored from 50 to 100; a score above 80 is most likely real

Predicted targets, score 80 to 90 (24):
Cd164 Tmx4 Mat1a Cpped1 Cbln4 Clcc1 Riox2 Usp42 Tns3 Mier3 Dync1li2 Crebbp Srpra Cnga4 Riiad1 Vegfa Tgfbrap1 Arid5b Tns1 Lap3 Saxo2 Dnmt3a Spag9 Prp15

Predicted targets, score 90 to 100 (6):
Dram2, Kbtbd3, Pdyn, Cand1, Mtm1, Mid1ip1
